Organism: Homo sapiens
Source: MSigDB 2026.2.Hs, GO molecular function

Members (97):
ACP1, ACP3, ACP4, CDC14A, CDC14B, CDC14C, CDC25A, CDC25B, CDC25C, CDKN3, DUSP1, DUSP10, DUSP11, DUSP12, DUSP13A, DUSP13B, DUSP14, DUSP15, DUSP16, DUSP18, DUSP19, DUSP2, DUSP21, DUSP22, DUSP23,
DUSP26, DUSP28, DUSP29, DUSP3, DUSP4, DUSP5, DUSP6, DUSP7, DUSP8, DUSP9, EPM2A, EYA1, EYA2, EYA3, EYA4, MDP1, MTMR3, MTMR6, MTMR7, PALD1, PGP, PPP2CA, PTEN, PTK2, PTP4A1,
PTP4A2, PTP4A3, PTPDC1, PTPMT1, PTPN1, PTPN11, PTPN12, PTPN13, PTPN14, PTPN18, PTPN2, PTPN21, PTPN22, PTPN23, PTPN3, PTPN4, PTPN5, PTPN6, PTPN7, PTPN9, PTPRA, PTPRB, PTPRC, PTPRD, PTPRE,
PTPRF, PTPRG, PTPRH, PTPRJ, PTPRK, PTPRM, PTPRN2, PTPRO, PTPRQ, PTPRR, PTPRS, PTPRT, PTPRU, PTPRZ1, SSH1, SSH2, SSH3, SSU72, TIMM50, TNS2, TPTE, UBASH3B

Gene set: GOMF_PROTEIN_TYROSINE_PHOSPHATASE_ACTIVITY
protein tyrosine phosphatase activity
Exact source: GO:0004725
